GO term: cellular response to staurosporine
Species: Canis lupus familiaris
Database: Gene Ontology annotations
Description: Any process that results in a change in state or activity of a cell (in terms of movement, secretion, enzyme production, gene expression, etc.) as a result of a staurosporine stimulus.
Identifier: GO:0072734
Parent terms: is a cellular response to alkaloid; is a response to staurosporine
Aspect: biological process
Evidence codes: IEA electronic annotation

Genes annotated directly (2):
- CASP7 (caspase 7): involved in, IEA
- CASP3 (caspase 3): involved in, IEA
